# nuclear outer membrane-endoplasmic reticulum membrane network

Organism: Schizosaccharomyces pombe
Source: Gene Ontology annotations
Aspect: cellular component
Further genes annotated only to more specific terms: 380
Evidence codes: IBA biological aspect of ancestor; IDA direct assay

The continuous network of membranes encompassing the nuclear outer membrane and the endoplasmic reticulum membrane.

Genes annotated directly (9):
- apq12 (nuclear membrane organization protein Apq12): is active in, IDA PMID:22042620
- erg9 (squalene synthase Erg9): is active in, IDA PMID:17016471
- grx3 (CIA machinery monothiol glutaredoxin Grx3): is active in, IDA PMID:15796926
- hmg1 (3-hydroxy-3-methylglutaryl-CoA reductase Hmg1): is active in, IDA PMID:19486165
- nhe1 (plasma membrane/prospore membrane sodium ion/proton antiporter Nhe1/Sod2): is active in, IDA PMID:16091782
- ost1 (dolichyl-diphosphooligosaccharide--protein glycosyltransferase Ost1): is active in, IDA PMID:18184749
- pof14 (F-box protein Pof14): is active in, IDA PMID:17016471
- sec63 (translocation subcomplex subunit Sec63): is active in, IDA PMID:18184749
- SPOM_SPAC458.02C (mRNP complex protein): is active in, IBA

Identifier: GO:0042175
Synonyms: nuclear membrane-endoplasmic reticulum continuum; nuclear membrane-ER network
Parent terms: is a membrane; part of endomembrane system
Child terms with annotated genes: nuclear outer membrane (1); endoplasmic reticulum membrane (387); Nem1-Spo7 phosphatase complex (2)
